flurandrenolide
Homo sapiens, DSigDB

Evidence: approved drug, PubChem bioassay activity

Targets (7):
- STAT1 (signal transducer and activator of transcription 1)
- S1PR4 (sphingosine-1-phosphate receptor 4)
- GRK2 (G protein-coupled receptor kinase 2)
- CFTR (CF transmembrane conductance regulator)
- AR (androgen receptor): Potency 0.0043 uM; Potency 0.0127 uM
- ABCC1 (ATP binding cassette subfamily C member 1 (ABCC1 blood group))
- NR3C1 (nuclear receptor subfamily 3 group C member 1): Ratio Potency (uM) 0.00308994 uM; Potency 0.0039 uM; IC50 0.00445 uM; Ratio Potency (uM) 0.010609 uM
